Compound: GYKI-52466
Species: Homo sapiens
Database: Probes & Drugs

Targets (19):
- CYP2C9 (cytochrome P450 family 2 subfamily C member 9): biochemical pActivity 5.9
- ALDH1A1 (aldehyde dehydrogenase 1 family member A1): biochemical pActivity 4.4
- GRIA3 (glutamate ionotropic receptor AMPA type subunit 3): biochemical pActivity 4.9; cellular pActivity 5.0
- GRIA1 (glutamate ionotropic receptor AMPA type subunit 1): biochemical pActivity 4.9; cellular pActivity 5.0
- CYP2C19 (cytochrome P450 family 2 subfamily C member 19): biochemical pActivity 5.1
- MEN1 (menin 1): biochemical pActivity 4.45
- NFKB1 (nuclear factor kappa B subunit 1): biochemical pActivity 5.3
- MAPT (microtubule associated protein tau): biochemical pActivity 4.5
- HIF1A (hypoxia inducible factor 1 subunit alpha): biochemical pActivity 4.9
- GRIA2 (glutamate ionotropic receptor AMPA type subunit 2): biochemical pActivity 4.9; cellular pActivity 5.0
- CYP2D6 (cytochrome P450 family 2 subfamily D member 6 (gene/pseudogene)): biochemical pActivity 4.55
- CYP3A4 (cytochrome P450 family 3 subfamily A member 4): biochemical pActivity 5.1
- PTPN11 (protein tyrosine phosphatase non-receptor type 11): biochemical pActivity 4.45
- GRIA4 (glutamate ionotropic receptor AMPA type subunit 4): biochemical pActivity 4.9; cellular pActivity 5.0
- CHRM1 (cholinergic receptor muscarinic 1): biochemical pActivity 7.65
- KMT2A (lysine methyltransferase 2A): biochemical pActivity 4.45
- FBXO3 (F-box protein 3): biochemical pActivity 4.4
- CYP1A2 (cytochrome P450 family 1 subfamily A member 2): biochemical pActivity 4.5
- LMNA (lamin A/C): biochemical pActivity 5.35
